Organism: Homo sapiens
Source: ChEA3 tissue library, fibroblast
Content: genes co-expressed with the factor in samples of this tissue

Co-expressed genes (300):
AL022344.2, TAAR2, OR7L1P, AC010141.8, TOPORSLP, KRT36, OR4A11P, RP11-460B17.1, COX6B1P6, IGKV2D-29, TMEM225, ABCB11, HNRNPRP2, TRAV26-1, DLGAP2, SERPINI2, GLOD5, FAM47C, OR2M2, SPMIP7, IGHV4-61, C12orf42, CYP11B1, OR51B2, DDX43P1,
OR51F5P, VN1R70P, RP11-296C13.1, LELP1, TMEM207, RP11-632K21.7, AC093787.1, KRTAP25-1, FRG2JP, B3GALNT2P1, KRT74, TRIM49D1, RP4-576H24.2, RP11-166N6.3, TRIM64DP, RP11-80F22.8, RBP3, OR8K4P, HSF5, OR11J5P, RP4-680D5.4, UBTFL10, IGLVIV-64, RP11-432M8.16, GEMIN2P1,
TRAV25, OR52X1P, RP1-43O17.1, RP11-427E4.1, OR51P1P, RPS4XP12, OR11J2P, RP11-812E19.5, FMO7P, CH507-254M2.6, IGHV3-36, HSPE1P24, IGHV1-45, RP11-355I22.8, MTND1P7, RP11-428I12.1, UBQLN4P2, IGLV3-19, LSM1P2, RP11-690C23.5, VN2R10P, NDUFB4P9, GPR101, RP11-440I14.4, BASP1P1,
DEFB121, OR8J1, OR7A3P, PRR23D1, GOLGA6D, RPL39P28, OR9K1P, OR7A1P, ATP5F1AP4, TRBV5-1, RP11-308N19.5, VN1R8P, LYZL4, NLRP9P1, CSF2RBP1, VN1R7P, FAM218BP, VENTXP3, RP11-529P9.1, AC096579.13, IGHVII-74-1, RP11-348M3.6, RP11-211N8.6, CXADRP2, TMEM202,
RP11-68D16.1, RP11-566K19.9, OR52P1, RP11-179A10.3, RP11-325K19.3, USP9YP19, CTD-2537L20.1, CTD-2117L12.3, TAAR7P, GAPDHP50, OR6C69P, MRPS18CP4, RP11-75N20.2, AC007557.5, PRY2, DEFB108B, PRY, OR5AP2, DEFB107B, MTND5P4, RP11-463J7.3, NCSTNP1, IGHV3-33-2, RAB28P4, U82671.8,
ZDHHC20P2, RP11-536C10.17, RP11-269M20.2, MTND1P3, RP11-652G5.1, RP11-436P7.1, AC007322.1, OR4K6P, RP1-73A14.2, IGKV1OR1-1, RP11-382A18.3, CTD-2144E22.11, RP11-148O7.2, RP11-80F22.16, CD1A, ANKRD62P1, PSMB11, RP1-69B13.2, ATP5MGP5, PGAM1P13, RP11-179H18.8, HMGB3P16, RPS28P8, RP11-20E23.1, LEUTX,
IGHVIII-76-1, IFNA14, VN1R74P, RP11-632K21.6, RP11-43A1.1, DPPA5P1, RP11-169K19.1, WFDC9, OR5H6, RP11-96C23.12, RP11-169D4.3, RP11-928F19.3, RP11-520H14.1, OR4B2P, RP11-40H19.1, RP11-134L4.2, IGHVIII-26-1, NOS2P1, CTD-2593A12.2, TRIM51DP, RP11-191A15.1, RARRES2P6, OR2U1P, TBC1D3P3, AC005794.1,
RP11-383B24.3, KRTAP3-4P, AC073091.2, IGHV3-63, RP1-139D8.6, OR1E3, IGHV3-79, HMHB1, NMNAT1P1, RP11-588F10.1, ZNF847P, MTCO1P54, PRYP6, TRBV5-7, CDY15P, PRAMEF29P, AC144838.3, GJA8, SLC47A1P1, OR11G2, DDX39AP1, OR52K1, FXYD6P2, RP11-511P7.4, SOX5P1,
RP11-336N8.1, OR13D1, RNASE12, OR10J7P, RHAG, RBMY1A3P, GCNT1P4, GAPDHP16, PRSS59P, AGGF1P9, CARS1P2, RP11-204E4.4, AC005033.6, AC092162.2, RP11-643N23.1, PCDHA14, RP5-874C20.6, CTC-457E21.10, GIMAP3P, RP11-696N14.3, PRAMEF32P, RPL23AP56, NTF6B, RP11-676F20.2, AC018755.18,
CYP2C44, RP11-547L9.1, C3orf85, FFAR3, RP5-964H19.4, RP1-261G23.4, FAM25EP, C1DP5, OOSP1, CTBP2P3, COX6CP4, SSX14P, VN1R13P, FRG2GP, CTC-369M3.1, RP11-10F11.2, RPSAP22, RP11-38J22.2, CYCTP, CIMIP7, XXBAC-BPGBPG34I8.1, RP11-101E19.7, AF241726.2, RP11-44I10.5, RP11-690I21.3,
RP11-536C10.22, RP11-51I5.1, LLPAC-136A2.1, RP11-553L6.3, OR2J1, H3P41, RP11-280K24.6, E2F4P1, IGLV5-45, VN1R12P, CLUHP8, FAM90A28P, RP11-701B6.1, RP11-109G23.1, LINC03043, CT476828.11, CT476828.22, FAM197Y6, MUC22, PYDC1, DEFB107A, CTD-2183H9.3, PRELID3BP1, RP11-231E6.3, TRIM53BP,
DYTN, WFDC10A, RP11-517B11.6, PDE6H, RP11-136I13.2, SRIP3, RP11-114H7.2, PRMT5P1, FTH1P25, OR7E111P, RP5-1003J2.4, PPP3R2, RP11-483E23.3, OR5M14P, GS1-214D18.3, IGHV3-30-2, OR5BP1P, RP11-183E9.2, CTD-3105H18.5, OR5B3, PRR23D2, NXT1P1, PSMC1P6, PEBP1P3, EDDM3A

Transcription factor: PHOX2B (paired like homeobox 2B)
